Phenotype: Snoring
Species: Homo sapiens
Database: Human Phenotype Ontology gene annotations
Description: Deep, noisy breathing during sleep, accompanied by hoarse or harsh sounds, is caused by the vibration of respiratory structures, especially the soft palate. This vibration results in sound due to obstructed air movement during breathing while sleeping.
Identifier: HP:0025267
Synonyms: Snore; Snores; Snoring symptoms
Parent terms: is a Sleep-related breathing disorders
Child terms with annotated genes: Loud snoring (2)

Genes with this phenotype in their diseases (10):
- AHDC1 (AT-hook DNA binding motif containing 1): AHDC1-related intellectual disability-obstructive sleep apnea-mild dysmorphism syndrome (ORPHA:412069, occasional); AHDC1-related intellectual disability - obstructive sleep apnea - mild dysmorphism syndrome (OMIM:615829, 2/5)
- AMOTL1 (angiomotin like 1): craniofaciocardiohepatic syndrome (OMIM:621192, 1/1)
- EDN1 (endothelin 1): Auriculocondylar syndrome (ORPHA:137888, frequent)
- GNAI3 (G protein subunit alpha i3): Auriculocondylar syndrome (ORPHA:137888, frequent); auriculocondylar syndrome 1 (OMIM:602483)
- GPR101 (G protein-coupled receptor 101): Chromosome Xq26.3 Duplication Syndrome (OMIM:300942)
- HEPHL1 (hephaestin like 1): pili torti-developmental delay-neurological abnormalities syndrome (OMIM:261990, 1/1)
- MSL2 (MSL complex subunit 2): Karayol-Borroto-Haghshenas neurodevelopmental syndrome (OMIM:620985, 1/1)
- PLCB4 (phospholipase C beta 4): auriculocondylar syndrome 2 (OMIM:614669); Auriculocondylar syndrome (ORPHA:137888, frequent)
- PTBP1 (polypyrimidine tract binding protein 1): STAD syndrome (OMIM:621495, 1/1)
- ZFX (zinc finger protein X-linked): intellectual developmental disorder, X-linked, syndromic 37 (OMIM:301118, 2/17)

Further genes annotated to more specific terms (2):
NAA80 GUSB
